GO term: UDP-N-acetylgalactosamine biosynthetic process
Species: Aspergillus nidulans FGSC A4
Database: Gene Ontology annotations
Description: The chemical reactions and pathways resulting in the formation of UDP-N-acetylgalactosamine, a substance composed of N-acetylgalactosamine, a common structural unit of oligosaccharides, in glycosidic linkage with uridine diphosphate.
Identifier: GO:0019277
Synonyms: UDP-N-acetylgalactosamine anabolism; UDP-N-acetylgalactosamine biosynthesis; UDP-N-acetylgalactosamine formation; UDP-N-acetylgalactosamine synthesis
Parent terms: is a nucleotide-sugar biosynthetic process; is a UDP-N-acetylgalactosamine metabolic process; is a amino sugar biosynthetic process
Aspect: biological process
Evidence codes: IEA electronic annotation

Genes annotated directly (1):
- ANIA_10544 (uncharacterized protein): involved in, IEA
